microRNA set: Progressive Supranuclear Palsy
Species: Homo sapiens
Database: miEAA, HMDD precursor

microRNAs (1):
hsa-mir-132
